# postsynaptic specialization assembly (GO:0098698)

Organism: Mus musculus
Source: miEAA, GO Annotations indirect mature

microRNAs (23):
- mmu-miR-3057-3p
- mmu-miR-1953
- mmu-miR-425-5p
- mmu-miR-149-5p
- mmu-miR-30e-5p
- mmu-miR-495-3p
- mmu-miR-466l-3p
- mmu-miR-136-5p
- mmu-miR-181a-5p
- mmu-miR-1192
- mmu-miR-5113
- mmu-miR-3090-3p
- mmu-miR-3082-5p
- mmu-let-7b-5p
- mmu-miR-10a-5p
- mmu-miR-10b-5p
- mmu-miR-298-5p
- mmu-miR-7b-5p
- mmu-miR-3100-5p
- mmu-miR-340-5p
- mmu-miR-324-3p
- mmu-miR-384-3p
- mmu-miR-450b-3p
